# regulation of nervous system development (GO:0051960)

Organism: Caenorhabditis elegans
Source: WormEnrichr library GO Biological Process AutoRIF
Set type: genes linked to the term through PubMed papers that mention both

Genes (162):
rcan-1, tax-2, ins-1, lin-32, gly-12, eva-1, aak-1, unc-30, aak-2, tax-6, atn-1, ceh-14, pmk-2, glr-1, flp-21, octr-1, daf-14, mtm-6, ets-4, ssup-72, egl-44, oig-1, osm-9, zag-1, age-1,
unc-73, emb-9, tbx-2, rbr-2, sydn-1, max-2, aex-3, dmd-3, ddr-2, tax-4, pde-2, daf-3, ced-3, pdr-1, srh-234, peel-1, cwn-2, ceh-36, unc-53, lev-8, rde-4, eat-4, unc-50, unc-40, hpo-30,
ser-5, pde-1, mef-2, rab-10, nhr-1, daf-12, dlk-1, daf-8, pag-3, ssu-1, bar-1, unc-55, rpm-1, ser-7, lig-4, C56E6.2, wsp-1, catp-6, unc-64, ham-1, mxl-3, lips-7, cwn-1, gbb-2, gly-14,
irx-1, egl-4, daf-7, rab-3, egl-20, egl-46, egl-1, fsn-1, mec-4, unc-44, cmk-1, ceh-28, djr-1.1, sbt-1, set-4, svh-2, mut-16, tra-1, unc-6, gcy-12, dma-1, gcy-9, acr-12, unc-29, sup-26,
dpy-21, gly-13, ins-4, sax-7, odr-10, fbl-1, flp-5, unc-63, unc-3, vglu-2, osm-11, daf-16, mec-3, unc-60, crh-1, egl-17, hlh-30, mls-2, unc-38, sir-2.1, ins-6, unc-116, lin-44, flp-2, flp-19,
lin-14, cbp-1, ced-10, F15E6.3, shc-1, madd-4, swip-10, sod-3, lev-1, unc-75, dop-3, casy-1, plr-1, daf-1, exc-7, pdfr-1, ina-1, ser-3, nfyb-1, gon-1, cha-1, skn-1, dpy-18, daf-2, nurf-1,
lin-12, hlh-13, zyx-1, ser-6, unc-86, daf-28, zfp-1, dbl-1, rib-2, lim-7, anc-1, kin-2
